Organism: Homo sapiens
Source: Gene Ontology annotations
Aspect: biological process
Evidence codes: IEA electronic annotation

Genes annotated directly (2):
- RFLNA (refilin A): involved in, IEA
- RFLNB (refilin B): involved in, IEA

Further genes annotated to more specific terms (2):
PTHLH, SMAD7

GO term: regulation of chondrocyte development
Any process that modulates the rate, frequency, or extent of the process whose specific outcome is the progression of a chondrocyte over time, from its commitment to its mature state. Chondrocyte development does not include the steps involved in committing a chondroblast to a chondrocyte fate.
Identifier: GO:0061181
Parent terms: is a regulation of chondrocyte differentiation; is a regulation of cell development
Regulates: regulates chondrocyte development
Child terms with annotated genes: negative regulation of chondrocyte development (3); positive regulation of chondrocyte development (1); regulation of chondrocyte hypertrophy (1)
